# TNNC1

Organism: Homo sapiens
Source: miEAA, NPInter mature

microRNAs (14):
- hsa-miR-3150a-3p
- hsa-miR-3170
- hsa-miR-30c-1-3p
- hsa-miR-3189-3p
- hsa-miR-149-3p
- hsa-miR-2278
- hsa-miR-361-3p
- hsa-miR-324-3p
- hsa-miR-1972
- hsa-miR-638
- hsa-miR-1224-3p
- hsa-miR-30c-2-3p
- hsa-miR-507
- hsa-miR-3169
